# POLR2A GM19099 hg19

Organism: Homo sapiens
Source: Enrichr library ENCODE TF ChIP-seq 2015
Set type: target genes near binding peaks of a transcription factor in ChIP experiments
Resource: http://genome.ucsc.edu/ENCODE/downloads.html

Genes (2000):
AAMP, AASDH, AASDHPPT, ABCA5, ABCB8, ABCD3, ABHD11, ABHD17A, ABT1, ACAD10, ACAD11, ACBD3, ACER2, ACER3, ACO1, ACOT7, ACP2, ACP6, ACRBP, ACSF3, ACTN4, ACTR10, ACTR3B, ACYP1, ADAM15,
ADAM17, ADARB2, ADAT2, ADAT3, ADCK2, ADCK5, ADIPOR2, ADK, ADPGK, AFF4, AGK, AGL, AGO1, AGPS, AHSA1, AIDA, AIP, AK2, AK9, AKAP13, AKAP17A, AKAP7, AKAP8L, AKAP9, AKIRIN1,
ALAS1, ALDH18A1, ALDOA, ALG11, ALG12, ALKBH2, ALKBH4, ALS2, AMDHD2, AMZ2P1, ANAPC1, ANAPC4, ANKRD10, ANKRD16, ANKRD26, ANKRD27, ANKRD31, ANKRD34A, ANKRD49, ANKRD54, ANKZF1, ANO9, ANXA11, ANXA5, AOPEP,
AP1AR, AP1B1, AP1G1, AP1M1, AP2B1, AP2M1, AP3B1, AP3D1, AP3M1, AP3M2, AP3S1, AP5M1, AP5S1, APEH, APIP, APMAP, APOBEC3B, APOBEC3C, APOL1, AQR, ARAP2, ARB2A, AREL1, ARF3, ARF6,
ARFGAP1, ARFGEF1, ARFGEF2, ARHGAP26, ARHGAP5, ARHGDIB, ARHGEF18, ARHGEF2, ARID3B, ARID4A, ARIH1, ARIH2, ARL10, ARL16, ARL2, ARL2-SNX15, ARL2BP, ARL5B, ARMC1, ARMC6, ARMCX2, ARRDC1-AS1, ASB1, ASB3, ASL,
ATAD1, ATAD5, ATF4, ATF6B, ATF7IP2, ATG101, ATG14, ATG16L2, ATG4D, ATP1B1, ATP1B3, ATP2A3, ATP5F1B, ATP5F1D, ATP5F1E, ATP5IF1, ATP5MF, ATP5MF-PTCD1, ATP5MK, ATP5PD, ATP5PO, ATP6AP1, ATP6V0A1, ATP6V0A2, ATP6V0B,
ATP6V1C1, ATP6V1E1, ATP6V1G1, ATP7A, ATRIP, ATRN, AURKA, AVL9, AXDND1, AXIN1, BAG1, BAG4, BAK1, BAMBI, BASP1, BAZ1B, BBLN, BBS2, BBS4, BBS7, BCAT2, BCKDHB, BCKDK, BCL2L11, BCL2L2,
BCL2L2-PABPN1, BEX4, BFAR, BIN3, BIVM, BLM, BLNK, BLOC1S5, BLOC1S5-TXNDC5, BLOC1S6, BMAL2, BMI1, BNIP3, BOLA3-DT, BORCS8, BORCS8-MEF2B, BPHL, BPTF, BRD3, BRD7, BRF2, BRI3, BRICD5, BRMS1, BROX,
BRWD1, BTBD10, BTD, BUD13, C11orf58, C11orf71, C12orf60, C14orf93, C15orf61, C17orf100, C17orf58, C18orf32, C19orf12, C1D, C1GALT1, C1GALT1C1, C1orf35, C1orf52, C1QBP, C2orf68, C3orf62, C6orf52, C8orf82, CABYR, CACNB1,
CALR, CALR3, CAMK4, CAND1, CANT1, CAPN7, CAPZA1, CARS2, CASC3, CATSPERE, CAVIN3, CC2D1A, CCDC102A, CCDC121, CCDC127, CCDC136, CCDC159, CCDC174, CCDC191, CCDC28A, CCDC32, CCDC34, CCDC43, CCDC71, CCDC77,
CCDC9, CCL22, CCL5, CCNQ, CCNT1, CCS, CCT3, CCT4, CCT5, CCT6A2P, CCZ1B, CD38, CDADC1, CDC123, CDC25A, CDC42SE2, CDC6, CDCA8, CDK11A, CDK5RAP3, CDKL3, CDKN2AIP, CDKN2B-AS1, CEBPD, CEBPZ,
CENPB, CENPC, CENPF, CENPK, CENPO, CENPW, CEP19, CEP290, CEP41, CEP68, CEP78, CEP83, CEP85, CERS5, CES2, CETN3, CFAP20, CFAP20DC, CFAP61, CFAP68, CFAP70, CFAP97, CGGBP1, CGRRF1, CHAC2,
CHAF1B, CHCHD10, CHCHD3, CHCHD7, CHD4, CHKA, CHLSN, CHMP2B, CHMP6, CHSY1, CIAO1, CIAO2B, CIAO3, CILK1, CLEC16A, CLIC4, CLUH, CMAHP, CMC1, CMIP, CMSS1, CNNM4, CNOT1, CNOT10, CNOT8,
COA1, COA7, COG6, COG8, COMMD10, COMMD2, COMMD4, COMMD6, COMMD9, COP1, COPB1, COPB2, COPE, COPS6, COPS7B, COPS9, COQ10B, COQ5, COX16, COX6B1, COX7A2, COX7B, COX8A, CPOX, CPSF2,
CPSF4, CRIP3, CRKL, CRLS1, CRTC1, CRYBB2P1, CRYL1, CRYZL1, CSNK2A1, CSPP1, CSRP2, CSTB, CTDSP1, CTDSPL2, CTNNBL1, CTNS, CTR9, CTSD, CTSO, CTU1, CTU2, CUL9, CUTA, CUX1, CWC15,
CWF19L1, CXCR3, CYB561D2, CYB5R5, CYP51A1, CYTH4, DACT1, DAGLB, DBT, DCAF15, DCAF7, DCAF8, DCP1A, DCPH1, DCTN3, DCTN6, DCTPP1, DCUN1D1, DCUN1D2, DDX12P, DDX19A, DDX31, DDX39A, DDX46, DECR2,
DEGS1, DELE1, DENND1C, DEPDC7, DFFB, DGAT1, DGCR2, DGCR6L, DHDDS, DHFR, DHODH, DHRS1, DHRS12, DHX15, DHX57, DHX8, DIS3L2, DLGAP1, DLGAP5, DLL4, DLST, DMC1, DNAAF8, DNAJA1, DNAJA2,
DNAJB1, DNAJB6, DNAJB9, DNAJC11, DNAJC28, DNAJC30, DNAJC5, DNAJC8, DNMBP, DOCK4, DOLPP1, DPAGT1, DPH3, DPH5, DPM1, DRG1, DSCC1, DTL, DTWD1, DTWD2, DTYMK, DUS1L, DUS2, DYNC1LI2, DYNC2I1,
DYNLT3, E2F4, E4F1, EARS2, EBI3, EBLN3P, EBP, ECHDC3, ECI1, ECI2, EDC4, EDEM2, EDEM3, EDN1, EEF1B2, EEF1G, EFHC1, EFNA4, EID3, EIF1B, EIF2S3, EIF3E, EIF3G, EIF3H, EIF3I,
EIF5A2, EIPR1, ELAPOR2, ELMOD3, ELOC, ELP3, ELP4, EMC2, EMC4, EME2, ENO1, ENPP4, ENTPD6, ENTREP3, EOLA1, EPG5, EPS8, ERCC1, ERCC6, ERCC6L, ERCC6L2, ERMAP, ERO1B, ERP44, ERRFI1,
ERV3-1, ESRRA, ESYT1, ETF1, ETHE1, ETV3, EXO5, EXOC5, EXOSC3, EYA3, EZH2, F2RL3, FADS2, FAF2, FAHD2A, FAM110A, FAM111B, FAM120B, FAM174A, FAM219A, FAM220A, FAM24B, FAM24B-CUZD1, FAM43A, FAM86C1P,
FAM86C2P, FAN1, FANCF, FARP2, FARSB, FASTKD5, FAU, FBF1, FBXL9P, FBXO24, FBXO38, FBXO45, FBXW11, FCHO2, FCHSD1, FDFT1, FDX2, FECH, FGF14-IT1, FHL3, FHOD3, FIG4, FKBP3, FLAD1, FLT1,
FLT3LG, FN3KRP, FNIP1, FOSB, FOXA3, FOXK1, FOXN2, FOXO3, FOXRED1, FPGT, FPGT-TNNI3K, FRA10AC1, FRAT1, FRMD8, FRS3, FSBP, FUNDC1, FYRD1, FZD3, G3BP2, G6PC3, GAA, GABPB1-IT1, GADD45B, GADD45G,
GALNT11, GAN, GAPVD1, GATAD2B, GATB, GATC, GBF1, GBGT1, GCA, GCC1, GCSAM, GDAP2, GDF11, GEMIN5, GEN1, GET1, GET4, GFER, GFOD2, GGCT, GINM1, GINS1, GINS2, GK, GLIPR1L2,
GLIPR2, GLMP, GLOD4, GLRX, GLTP, GNAI2, GNL3, GNL3L, GNPTG, GNRHR2, GOLGA4, GOLGA5, GOLGB1, GOLIM4, GON4L, GOPC, GOSR2, GPALPP1, GPATCH11, GPN3, GPR157, GPS1, GPS2, GPSM2, GPX1,
GRAMD1A, GRIPAP1, GSTM1, GSTM4, GTF2A2, GTF2B, GTF2H1, GTF2H2C, GTF2H2C_2, GTF2H3, GTF2H5, GTF3C4, GTF3C5, GTF3C6, GTPBP1, GTPBP8, GTSF1, GUSB, GUSBP1, GXYLT1, H2AC7, H2AZ2, H2BC11, H2BC8, H3-3A,
H3C11, H3C4, H3P6, HACD1, HACD3, HADHA, HADHB, HAGHL, HAPSTR1, HARS2, HASPIN, HAUS2, HAUS5, HAUS8, HBEGF, HCG25, HCLS1, HDAC1, HEATR5A, HEATR5B, HEBP2, HEG1, HELB, HELZ, HELZ2,
HES6, HEXA, HEXA-AS1, HGS, HIF1AN, HIGD2B, HILPDA, HIPK1, HMBOX1, HMGB3, HMGCL, HMGN4, HMGXB3, HMMR, HMOX1, HMSD, HNRNPA1L2, HNRNPH1, HNRNPH3, HOOK1, HS2ST1, HSD17B10, HSD17B7, HSP90AB1, HSPA14,
HSPA2, HSPA9, HSPB1, HSPH1, HTATSF1, HYCC1, ICAM1, IDH3A, IDUA, IER5L, IFFO1, IFI27L2, IFI44L, IFIT2, IFNAR1, IFT122, IFT22, IFT88, IGFLR1, IK, IKBKB, IL12A, IL12RB1, IL17RA, IMP3,
INAVA, ING2, ING3, ING5, INIP, INPP5E, INTS1, INTS11, INTS12, INTS13, INTS5, INTS7, INTS8, IP6K2, IPO11, IPO13, IQGAP2, IRAG2, IRAK1, IRAK4, ISOC2, ITGAL, ITGB1, ITGB3BP, ITSN2,
IWS1, JMJD7, JMJD7-PLA2G4B, JPX, JRK, JUP, KANSL2, KAT2A, KAT7, KBTBD6, KCNN3, KCTD13, KCTD5, KDELR2, KDM4D, KIAA0319L, KIAA0825, KIAA1586, KIF15, KIF18B, KIF2C, KIF3A, KLC4, KLF16, KLHL2,
KLHL21, KLHL24, KLHL25, KLHL26, KLHL42, KNOP1, KPNA4, KPTN, KRABD4, KRTCAP2, KYAT1, KYNU, LAMTOR3, LARS1, LAS1L, LATS2, LCA5, LDB1, LEKR1, LEO1, LEPR, LEPROTL1, LETM2, LIMA1, LIMK2,
LIMS1, LIN7C, LINC-PINT, LINC00115, LINC00526, LINC01465, LIPA, LIPG, LLPH, LMBRD2, LMNB2, LOC100128822, LOC100128881, LOC100129858, LOC100129961, LOC100130855, LOC100131234, LOC100133091, LOC100271836, LOC100286844, LOC100287015, LOC100287482, LOC100289361, LOC100289495, LOC100505549,
LOC100505681, LOC100505826, LOC100506023, LOC100506207, LOC100506963, LOC100507053, LOC100507246, LOC100507299, LOC100507501, LOC100507589, LOC144486, LOC145216, LOC147804, LOC148189, LOC150197, LOC150776, LOC158572, LOC253039, LOC254128, LOC255512, LOC283481, LOC284385, LOC339290, LOC339803, LOC340544,
LOC399815, LOC400604, LOC400657, LOC440288, LOC441242, LOC643770, LOC645212, LOC645431, LOC645513, LOC646626, LOC654342, LOC728558, LOC728613, LOC728730, LOC728739, LOC729234, LOC729506, LOC730101, LOC93622, LPAR2, LPCAT3, LRIG2, LRRC27, LRRC40, LRRC47,
LRRC57, LRRC61, LRRC75B, LRRC8A, LRWD1, LSM7, LTV1, LUC7L3, LUZP1, LYAR, LYL1, LYSET, LYSMD3, MAD2L1BP, MAFF, MAGEH1, MAGT1, MAN2B2, MANEA, MAP1S, MAP2K2, MAP7D1, MAPK8IP3, MAVS, MAZ,
MCAT, MCM10, MCM8, MCMBP, MCPH1, MCUR1, ME2, MED1, MED10, MED11, MED12, MED21, MED23, MED30, MED4, MED8, MEF2B, MEF2D, MEGF8, MELTF, MEMO1, METAP2, METTL13, METTL2A, METTL2B,
METTL3, MGAT2, MGC16275, MGMT, MICALL2, MICU1, MIEF1, MIER2, MIER3, MIMS1, MINDY3, MIR1181, MIR2110, MIR2861, MIR3615, MIR3928, MIR3960, MIR4651, MIR4707, MIR4754, MIR484, MIR658, MIS18A, MIS18BP1, MKNK1,
MLLT3, MLYCD, MMAB, MMS22L, MNS1, MOAP1, MOCS2, MON2, MORC2-AS1, MOSPD1, MPHOSPH6, MPI, MPLKIP, MPP1, MRFAP1L1, MRGBP, MRI1, MRM3, MRNIP, MRPL1, MRPL10, MRPL15, MRPL24, MRPL30, MRPL32,
MRPL37, MRPL39, MRPL44, MRPL45, MRPL45P2, MRPL49, MRPL50, MRPL52, MRPS10, MRPS12, MRPS18A, MRPS21, MRPS23, MRPS26, MRPS27, MRTFB, MSANTD2, MSH2, MSL1, MSRB1, MSX1, MT1E, MTARC2, MTERF1, MTHFD2L,
MTMR2, MTMR9, MTNAP1, MTO1, MTRF1, MYCL, MYL12A, MYLK-AS1, MYO5A, MYO9A, NAA10, NAA25, NAA35, NABP2, NACC1, NAGA, NAMPT, NANP, NAP1L2, NAPB, NARS1, NAT9, NBEAL2, NCAPD3, NCBP1,
NCEH1, NCK1, NCKAP1L, NCOR1, NDE1, NDOR1, NDUFA11, NDUFA2, NDUFAF1, NDUFAF4, NDUFAF6, NDUFAF7, NDUFB5, NDUFS8, NDUFV1, NDUFV3, NEK4, NELFA, NELFB, NEMF, NENF, NEU3, NFATC2IP, NFE2L1, NFKBIZ,
NFRKB, NFX1, NHERF1, NHLRC4, NIBAN3, NIFK, NIPSNAP3B, NISCH, NKTR, NLRC3, NLRP1, NMD3, NME4, NMT1, NOD1, NOL10, NOL6, NOL8, NOL9, NOP10, NOP14, NOSIP, NPEPPS, NPLOC4, NPRL3,
NQO1, NRBP2, NRDC, NSA2, NSDHL, NSMCE1, NSMCE3, NSUN2, NT5C, NT5DC3, NUCB2, NUDCD1, NUDT16, NUDT16L2P, NUDT2, NUDT21, NUDT9, NUMA1, NUP107, NUP210, NUP43, NUP85, NUP88, NUS1, NXF1,
OAZ1, OCIAD2, ODC1, OGFOD3, OGFR, OIP5-AS1, ORAI3, ORC1, ORC3, ORC5, ORMDL2, OSBPL11, OSBPL7, OSR2, OSTM1, OTUD7B, P2RY8, PAAF1, PABPC1L, PAFAH1B2, PAK4, PALS1, PAM16, PANK4, PANX1,
PAPOLA, PARL, PATL1, PAXX, PCCA, PCED1A, PCGF3, PCYOX1, PDAP1, PDCD5, PDCD7, PDHA1, PDK1, PDK3, PDXDC1, PECR, PEDS1, PEDS1-UBE2V1, PER1, PET117, PEX1, PEX11G, PEX12, PEX13, PEX16,
PFDN5, PFKFB3, PFKM, PGAM1, PGBD4, PGRMC1, PHF2, PHF6, PHKG2, PHRF1, PI4K2A, PIAS2, PIF1, PIGA, PIGC, PIGH, PIGL, PIGX, PIK3AP1, PIK3C3, PIK3R6, PILRB, PIP4K2C, PIP4P1, PITPNA,
PITPNM1, PKD1, PKIA, PKMYT1, PKN1, PKN2, PLAA, PLCG1, PLCL2, PLCXD2, PLD2, PLEKHA2, PLEKHM1P1, PLK1, PLOD1, PMM1, PMS2P3, PNN, POC1A, POGLUT1, POGLUT2, POLA2, POLB, POLD1, POLDIP2,
POLDIP3, POLG, POLM, POLQ, POLR1C, POLR1E, POLR1H, POLR2C, POLR2D, POLR2I, POLR2J, POLR2J2, POLR2M, POLR3A, POM121, POM121C, POMK, POMZP3, POP5, POU3F1, PPDPF, PPHLN1, PPIH, PPM1G, PPP1CA,
PPP1R13L, PPP1R3D, PPP2CA, PPP2R3B, PPP2R5A, PPP4R1, PPP6R2, PRC1, PRDM10, PRDX2, PRELID3B, PREP, PRICKLE3, PRKAA1, PRKAR2A, PRKRIP1, PRMT7, PRMT9, PROSER3, PRPF18, PRPF39, PRR14, PRR34, PRR7, PRRG4,
PRUNE1, PSKH1, PSMA6, PSMB6, PSMB7, PSMC1, PSMC3, PSMD1, PSMD12, PSMD2, PSMD4, PSMD7, PSMD9, PSME4, PSMG1, PTDSS2, PTK2B, PTMA, PTPN12, PTPN14, PTPN18, PTRH2, PTRHD1, PUF60, PWP2,
PXMP4, PYGO2, QARS, QKI, R3HDM4, RAB11B, RAB11FIP2, RAB1A, RAB28, RAB2B, RAB33B, RAB3D, RAB40C, RAB5C, RAB6A, RABEPK, RABGAP1, RABGEF1, RABL3, RACGAP1, RAD18, RAD21-AS1, RAD51C, RAD9A, RALA,
RAMAC, RANBP1, RANBP10, RANBP3, RANBP6, RARS1, RARS2, RASSF7, RBAK, RBAK-RBAKDN, RBM27, RBM28, RBSN, RCC2, RCN2, RCSD1, REC8, RECQL4, RELL1, RER1, RETSAT, RFC1, RFC3, RFX2, RGS10,
RGS5, RHBDD3, RHEBL1, RHOT2, RICTOR, RINL, RINT1, RIOK1, RIPK2, RIT1, RMI2, RMND5B, RNASEH1-DT, RNASEH2A, RNF115, RNF123, RNF139, RNF166, RNF170, RNF185, RNF20, RNF213, RNF24, RNF41, RNF6,
RNFT2, RNGTT, RNMT, RNPC3, RNU6ATAC, ROGDI, RPAP1, RPAP2, RPF2, RPGR, RPL18, RPL39, RPL39L, RPL7A, RPN2, RPP40, RPS13, RPS16, RPS19BP1, RPS26, RPS3A, RPS6KA4, RPS6KB1, RPUSD4, RRM2B,
RRN3, RRP1, RRP36, RRP7A, RRP7BP, RSAD1, RSL1D1, RSL24D1, RSU1, RTF2, RTL8A, RTL8C, RTN3, RTRAF, RUSF1, RUVBL1, RWDD4, RYK, SAFB, SAMM50, SAP30BP, SAPCD2, SAR1B, SART1, SASS6,
SAT2, SAXO6, SAYSD1, SBNO2, SCAF1, SCAI, SCAND2P, SCAND3, SCAP, SCARB2, SCP2, SDAD1, SDC4, SDF4, SDHA, SDHAP2, SDHAP3, SDR42E1, SEC23A, SELENOO, SELENOW, SEMA4C, SEMA4F, SEMA6A, SEMA7A,
SENP2, SEPHS1, SEPTIN7P9, SERP1, SERPINE1, SESN2, SETD2, SETD4, SETDB1, SGCE, SGMS1, SGO2, SGPP1, SGTA, SH2B3, SH3BGR, SH3GLB2, SHARPIN, SHISA5, SHMT1, SHQ1, SIGMAR1, SIKE1, SIN3B, SIRAL1,
SIRT2, SKIC3, SKIC8, SLAIN1, SLAMF7, SLC10A3, SLC10A7, SLC12A2-DT, SLC12A7, SLC12A9, SLC16A5, SLC16A9, SLC1A1, SLC20A1, SLC22A15, SLC22A5, SLC25A16, SLC25A4, SLC25A6, SLC26A2, SLC26A6, SLC35E1, SLC35G1, SLC37A3, SLC38A6,
SLC38A9, SLC39A14, SLC46A3, SLC49A4, SLC50A1, SLC52A2, SLC66A2, SLC71A2, SLC7A6OS, SLC7A7, SLC8B1, SLC9A5, SLC9B1, SLIRP, SLMO2-ATP5E, SLTM, SMAD3, SMARCD1, SMC3, SMC6, SMDT1, SMG8, SMPD1, SMUG1, SMURF2,
SMYD2, SNAI3-AS1, SNAPC1, SNAPC2, SNHG32, SNORD57, SNRK, SNRNP27, SNRNP40, SNRNP48, SNRPA, SNU13, SNURF, SNX1, SNX10, SNX14, SNX27, SOD2, SOWAHD, SP110, SP2, SPA17, SPAG16, SPAG6, SPATA7,
SPATC1, SPG21, SPIDR, SPIN1, SPIN2B, SPIN3, SPINT2, SPMIP4, SPOPL, SPOUT1, SPPL2B, SPRTN, SPRY2, SPRYD3, SPRYD4, SPTAN1, SPTLC1, SQOR, SRD5A1, SREBF1, SRP14, SRP19, SRP68, SRPK2, SRRM1,
SRRT, SRSF1, SRSF10, SRSF11, SRSF9, SS18L2, SSH2, SSR2, SSR3, SSU72, SSX2IP, ST3GAL6, ST6GALNAC6, ST7-OT4, STAG3L2, STAG3L4, STAMBP, STAT2, STAT6, STIL, STK25, STK38, STK4, STN1, STOM,
STOML1, STRADA, STRAP, STX4, SUFU, SUGP2, SUMF2, SUN1, SUOX, SUPT5H, SURF1, SUV39H1, SUV39H2, SYAP1, SYNJ1, SYS1-DBNDD2, SYT11, TAB3, TACO1, TADA3, TAF11, TAF1C, TAF2, TAF6L, TAF9B,
TANC1, TARDBP, TASP1, TAX1BP3, TBC1D10C, TBC1D13, TBC1D20, TBC1D22A, TBC1D23, TBC1D8B, TBCE, TBCEL, TBL2, TBP, TBX21, TCAIM, TCEANC, TCEANC2, TCFL5, TCN2, TCOF1, TCTA, TELO2, TENT5C, TEP1,
TERF2, TEX10, TEX22, TEX261, TEX30, TGS1, THAP11, THAP4, THAP5, THAP7, THAP9, THOC5, THSD1P1, TIAL1, TICAM1, TICRR, TIGD3, TIMM10, TIMM29, TIMM8A, TIMMDC1, TIMP1, TINF2, TIRAP, TJAP1,
TLCD3A, TLE3, TLE4, TLNRD1, TM7SF2, TM7SF3, TM9SF2, TMA7, TMCO4, TMED2, TMEM117, TMEM120A, TMEM126A, TMEM134, TMEM140, TMEM143, TMEM147, TMEM14A, TMEM150A, TMEM161A, TMEM169, TMEM177, TMEM183A, TMEM183BP, TMEM184B,
TMEM203, TMEM214, TMEM219, TMEM248, TMEM53, TMEM94, TMPPE, TMTC2, TMX3, TNFAIP8, TNFRSF11B, TNFRSF12A, TNRC6A, TNRC6B, TOB2P1, TOLLIP, TOMM22, TOMM34, TOMM70, TOP3A, TOP3B, TOR1A, TOR4A, TP53BP2, TPCN2,
TPD52L2, TPR, TPST1, TRAF3IP2-AS1, TRAK2, TRAP1, TRAPPC14, TRAPPC2L, TRAPPC4, TRAPPC5, TRIAP1, TRIM11, TRIM37, TRIM44, TRIM56, TRIM61, TRIP12, TRIP4, TRIT1, TRMT10C, TRMT5, TRMT61A, TRNAU1AP, TROAP, TRPC1,
TSC2, TSEN15, TSEN2, TSLIG2, TSN, TSPAN17, TSPYL2, TSPYL5, TSR2, TSR3, TTC1, TTC14, TTC21B, TTC27, TTC28-AS1, TTC38, TTC41P, TTF1, TTI1, TUBA1C, TUBA4B, TUBB2A, TUBB4B, TUBG2, TUBGCP4,
TUT4, TVP23C, TVP23C-CDRT4, TWF2, TWSG1, TXN, TXNIP, TXNL1, TYW2, U2SURP, UAP1, UBA52, UBA6-DT, UBA7, UBAP1, UBAP2, UBE2A, UBE2D1, UBE2D4, UBE2E2, UBE2S, UBE2T, UBE2W, UBE3C, UBE3D,
UBE4A, UBE4B, UBOX5, UBR1, UBXN1, UCHL3, UCK1, UFM1, UGDH, ULK1, UMPS, UNC119, UNC50, UPF1, UPF3B, URGCP, URM1, UROS, USP13, USP15, USP31, USP32, USP39, USP51, USP6NL,
UTP14A, UTP18, UTP23, UTP25, UTP6, VAMP2, VASN, VBP1, VCF2, VMP1, VPS11, VPS13B, VPS26A, VPS33A, VPS39, VPS4A, VPS53, VSIR, VTA1, VTI1A, VWA8, WAS, WASF2, WASHC2A, WASHC2C,
WBP1L, WBP2NL, WDCP, WDFY2, WDR18, WDR31, WDR33, WDR35, WDR48, WDR54, WDR55, WDR5B, WDR70, WDR73, WDSUB1, WIPI2, WRAP73, WTAP, WWP1, WWP2, XKR8, XRCC2, XTBD1, YAE1, YIPF2,
YIPF3, YIPF5, YKT6, YLPM1, YTHDC2, YTHDF1, YWHAB, YWHAG, ZBED8L, ZBTB26, ZBTB3, ZBTB39, ZBTB4, ZBTB48, ZBTB49, ZBTB6, ZBTB7A, ZC3H12C, ZC3H13, ZC3H15, ZC3H7B, ZC3HC1, ZCCHC9, ZCRB1, ZDHHC13,
ZDHHC16, ZDHHC18, ZDHHC24, ZDHHC6, ZFAND2B, ZFAT, ZFP14, ZFP3, ZFP30, ZFP82, ZFYVE21, ZFYVE26, ZKSCAN4, ZKSCAN7, ZMAT2, ZMAT3, ZMYM1, ZNF12, ZNF132, ZNF136, ZNF14, ZNF143, ZNF17, ZNF180, ZNF197,
ZNF202, ZNF211, ZNF224, ZNF225, ZNF251, ZNF256, ZNF266, ZNF284, ZNF286A, ZNF292, ZNF3, ZNF30, ZNF304, ZNF322, ZNF333, ZNF343, ZNF346, ZNF347, ZNF35, ZNF354A, ZNF382, ZNF397, ZNF408, ZNF417, ZNF419,
ZNF426, ZNF433, ZNF443, ZNF445, ZNF45, ZNF451, ZNF461, ZNF468, ZNF484, ZNF486, ZNF493, ZNF501, ZNF510, ZNF512, ZNF519, ZNF528, ZNF529, ZNF543, ZNF557, ZNF562, ZNF564, ZNF568, ZNF57, ZNF573, ZNF582,
ZNF586, ZNF595, ZNF600, ZNF610, ZNF611, ZNF615, ZNF620, ZNF629, ZNF660, ZNF674, ZNF684, ZNF687, ZNF691, ZNF696, ZNF700, ZNF707, ZNF709, ZNF71, ZNF718, ZNF76, ZNF761, ZNF770, ZNF773, ZNF780B, ZNF784,
ZNF791, ZNF8, ZNF805, ZNF815P, ZNF826P, ZNF829, ZNF843, ZNF845, ZNF846, ZNF850, ZNHIT6, ZNRF1, ZPR1, ZRANB2, ZRANB3, ZSCAN12, ZSCAN16, ZSCAN21, ZSCAN23, ZSCAN9, ZSWIM1, ZSWIM3, ZSWIM4, ZWINT, ZYX
